Relations of Homo sapiens ITM2C in curated interaction databases, through Pathway Commons

ITM2C interacts with ABCA2 (BioGRID) [PMID 33961781]; ADGRF1 (BioGRID) [PMID 33961781]; ANKRD46 (BioGRID) [PMID 33961781]; APOA1 (IntAct) [PMID 33845483]; APP (IntAct) [PMID 30664241]; B3GAT1 (BioGRID) [PMID 34079125]; B4GALT3 (BioGRID) [PMID 33961781]; BACE1 (BIND/HPRD) [PMID 15606899]; BET1 (IntAct/BioGRID) [PMID 29568061]; CANX (BioGRID) [PMID 35271311]; CCDC6 (BioGRID) [PMID 32062451]; CCL4L1 (IntAct/BioGRID) [PMID 32296183]; CCL4L2 (IntAct/BioGRID) [PMID 32296183]; CECR2 (BioGRID) [PMID 31753913]; CFTR (IntAct) [PMID 35156780, 36012204]; CHST12 (BioGRID) [PMID 33961781]; CHST14 (BioGRID) [PMID 33961781]; CLEC16A (BioGRID) [PMID 36538041]; CLEC2B (BioGRID) [PMID 33961781]; CLEC4D (BioGRID) [PMID 34709727]; CLEC4E (BioGRID) [PMID 34709727]; CLSTN3 (BioGRID) [PMID 33961781]; CNPY3 (BioGRID) [PMID 36966971]; CNTNAP3 (BioGRID) [PMID 33961781]; CUL7 (BioGRID) [PMID 24711643].
ITM2C interacts with CUX1 (BioGRID) [PMID 33961781]; CXCL9 (IntAct/BioGRID) [PMID 32296183]; DGCR2 (BioGRID) [PMID 33961781]; DNAJC16 (BioGRID) [PMID 33961781]; DNAJC5 (BioGRID) [PMID 33957083]; DPP4 (BioGRID) [PMID 34709727]; EIF2AK3 (BioGRID) [PMID 33961781]; ELOVL5 (BioGRID) [PMID 34079125]; ENTPD2 (BioGRID) [PMID 33961781]; FNDC9 (IntAct/BioGRID) [PMID 32296183]; FURIN (HPRD) [PMID 15606899]; FZD6 (BioGRID) [PMID 33961781]; GJD3 (BioGRID) [PMID 34079125]; GPX8 (BioGRID) [PMID 33961781]; HLA-C (BioGRID) [PMID 33961781]; HLA-DQA1 (BioGRID) [PMID 33961781]; HLA-DQB1 (BioGRID) [PMID 33961781]; HLA-DRA (BioGRID) [PMID 33961781]; HLA-F (BioGRID) [PMID 33961781]; HSD3B7 (BioGRID) [PMID 34079125]; HSPA5 (BioGRID) [PMID 33961781]; IFITM1 (BioGRID) [PMID 34709727]; KRAS (IntAct/BioGRID) [PMID 30194290]; LMBR1L (BioGRID) [PMID 31073040]; MFGE8 (BioGRID) [PMID 33961781].
ITM2C interacts with MTNR1B (IntAct/BioGRID/HPRD) [PMID 17215244, 26514267]; MVB12B (IntAct/BioGRID) [PMID 26186194, 28514442]; NRAS (IntAct/BioGRID) [PMID 30194290]; NRBP1 (BioGRID) [PMID 32160551]; OLFM4 (IntAct/BioGRID) [PMID 32296183]; PBXIP1 (BioGRID) [PMID 33961781]; PCM1 (BioGRID) [PMID 32062451]; PLD3 (BioGRID) [PMID 35007762]; PLD4 (BioGRID) [PMID 35007762]; PLD6 (BioGRID) [PMID 35007762]; POM121C (BioGRID) [PMID 33961781]; POMK (IntAct/BioGRID) [PMID 32707033]; RAB5A (BioGRID) [PMID 34079125]; RDH11 (BioGRID) [PMID 33961781]; RET (BioGRID) [PMID 32062451]; RHOH (BioGRID) [PMID 31871319]; RHOJ (BioGRID) [PMID 31871319]; RHOU (BioGRID) [PMID 31871319]; RND1 (BioGRID) [PMID 31871319]; RNF7 (IntAct/BioGRID/HPRD) [PMID 16189514]; RPN1 (BioGRID) [PMID 34079125]; RSPRY1 (BioGRID) [PMID 33961781]; RYK (BioGRID) [PMID 21875946]; SCNN1A (BioGRID) [PMID 33961781]; SLC22A2 (BioGRID) [PMID 31318583].
ITM2C interacts with SLC27A1 (BioGRID) [PMID 33961781]; ST3GAL6 (BioGRID) [PMID 33961781]; ST6GALNAC4 (BioGRID) [PMID 33961781]; STT3A (IntAct/HPRD) [PMID 16169070]; STX4 (BioGRID) [PMID 34079125]; TGOLN2 (BioGRID) [PMID 35696571]; TMED10 (BioGRID) [PMID 35271311]; TMEM106C (BioGRID) [PMID 33961781]; TMEM17 (IntAct/BioGRID) [PMID 26638075]; TMEM216 (IntAct/BioGRID) [PMID 26638075]; TMEM67 (BioGRID) [PMID 33961781]; TMPRSS11B (BioGRID) [PMID 34709727]; TMPRSS4 (BioGRID) [PMID 34709727]; TNFSF8 (BioGRID) [PMID 33961781]; TSPAN15 (IntAct) [PMID 26686862]; TSPAN5 (IntAct) [PMID 26686862]; UPK2 (IntAct/BioGRID) [PMID 32296183]; ZFPL1 (BioGRID) [PMID 34079125].